Transcription factor: NR2E1 (nuclear receptor subfamily 2 group E member 1)
Species: Homo sapiens
Database: ChEA3, Enrichr query co-occurrence library
Content: the 300 genes that most often appear with the factor in gene lists submitted for enrichment analysis

Co-occurring genes (296):
LHX2, PAX6, SOX9, SOX2, EMX2, RFX4, OTX1, POU3F2, ZIC1, CACNA1A, FOXG1, ID4, POU3F3, PRDM16, LPAR1, DMRTA2, FEZF2, NR2F2, NR4A2, SALL1, PXDN, LHFPL3, MSX1, NTRK2, DLX1,
MEIS2, EGR3, FZD9, ONECUT2, OTX2, PAX3, CCND2, PCDH8, SLC1A2, NPAS3, SOX11, NCOA3, ASCL1, EDNRB, EGFR, BMP7, MRTFA, SLC6A2, PRRX1, DLEC1, RGS20, DLX2, NEUROD1, FGFR3, LHX1,
SIX3, TBR1, INSM1, GLI2, LHX8, MEIS1, LHX6, ELAVL2, SOX1, NR2F1, OSER1, ZIC2, FOS, BDNF, CUX2, CXCR4, SIM1, EGR1, ESRRG, EN2, ZIC4, NRN1, OLIG2, PAX7, BARHL2,
RORB, NFIX, EOMES, CHD6, AURKB, PITX2, NCAN, GJA1, NFIA, BCL11B, LHX9, SLC1A3, EGR2, PLPP3, BCL11A, POU3F1, PDGFRA, PTPRZ1, CADPS2, DLX5, SOX6, TGFB2, GBX2, FOXC1, SOX21,
TAC1, GLI3, SALL3, NEUROG2, SP8, GAD1, LEF1, ANK1, CELSR1, LRIG1, LMX1A, TFAP2B, NPPC, MAFB, SFRP1, TBX15, NPTX2, EN1, TENM4, NFIB, BHLHE40, IGFBP5, FABP7, BCAN, CDKN1A,
EBF1, BMPR1B, EFNB2, SATB2, MEF2C, TCF7L2, MSX2, PLPPR3, HHAT, VAX1, PCDHA@, UNCX, TBX2, KCNN3, GRIK5, GLIS3, NRXN3, PTPRN2, CACNA1E, ALX4, ESR1, PROX1, ONECUT1, MECOM, PRDM1,
NTN1, COL2A1, SLC7A11, ADGRV1, WNT5A, PTP4A3, SHOX2, S1PR1, SOX5, DLGAP2, ZIC5, OLIG1, EYA1, LRP4, NXPH1, TBX4, CYP1B1, LGALSL, EBF3, EPHB1, ID3, CDH19, JUN, RORA, GATD3,
GATA4, FZD8, GATA3, PAX5, CAMK2N1, NPTX1, TFAP2C, SOX17, TRAF3, SLIT2, PCDH17, SULF1, NR5A1, BHLHE22, TINAGL1, SLC6A1, TEAD1, TRIL, TFAP2A, CDH4, NR4A3, CCND1, DPYSL2, POU4F1, SOX8,
PCDHGA5, TTYH1, UBA2, DCC, SLIT3, WNT7B, INHBB, CREB5, NEUROD2, CACNA2D3, KCNMA1, NOL4, GFI1, ZFHX4, NEFM, LMX1B, PROM1, PTN, ZBTB16, FOXO3, SORCS3, ISL1, GATA6, WT1, HES5,
EMX1, NTRK3, DUSP6, PRDM13, SPON1, CTNNA2, CPAMD8, PLXNC1, VEGFA, EPHA4, BCL2, JAG1, MLF2, FGFR2, VIM, DDR2, ZFP36L1, LHX5, ATF3, DAB1, GPM6A, MYT1L, GAD2, HOOK1, SIX1,
NELL2, BTG2, SLC30A10, HOXD11, SGK1, IRX1, KLF4, DDX11, NPY, GRIK3, DLK1, FAM107A, RUNX1T1, WNT7A, CXCL14, MYO10, PAX2, GRB10, TRIM9, ADGRG1, CADM1, HEY2, FOXF2, KCNJ10, ZEB2,
HEY1, RBFOX1, CCN2, RELN, CBLN1, EPAS1, NOTCH1, LRP2, FZD2, ATP1A2, SLC12A5, PCDH10, CCN1, TOX3, ALDH1A2, CAMK2B, NMNAT2, GRIA2, PCDHB16, SOX3, RARB
